Organism: Bos taurus
Source: Gene Ontology annotations
Aspect: cellular component
Evidence codes: IEA electronic annotation

Genes annotated directly (1):
- MMP2 (matrix metallopeptidase 2): part of, IEA

Further genes annotated to more specific terms (6):
KLK8, P00766, P00974, PLAU, PRSS1, SERPINA5

GO term: protease inhibitor complex
A heterodimeric protein complex that contains a protease inhibitor and a protease; formation of the complex inhibits protease activity.
Identifier: GO:0097179
Parent terms: is a peptidase inhibitor complex
Child terms with annotated genes: serine protease inhibitor complex (6)
